# positive regulation of cellular response to macrophage colony-stimulating factor stimulus

Organism: Sus scrofa
Source: Gene Ontology annotations
Aspect: biological process
Evidence codes: IEA electronic annotation

Any process that activates or increases the frequency, rate or extent of cellular response to macrophage colony-stimulating factor stimulus.

Genes annotated directly (2):
- TLR2 (toll like receptor 2): involved in, IEA
- TLR4 (toll like receptor 4): involved in, IEA

Identifier: GO:1903974
Synonyms: positive regulation of cellular response to M-CSF stimulus; positive regulation of cellular response to macrophage colony-stimulating factor; up regulation of cellular response to M-CSF stimulus; up regulation of cellular response to macrophage colony-stimulating factor; up regulation of cellular response to macrophage colony-stimulating factor stimulus; up-regulation of cellular response to M-CSF stimulus
Parent terms: is a positive regulation of response to macrophage colony-stimulating factor; is a regulation of cellular response to macrophage colony-stimulating factor stimulus
Regulates: positively regulates cellular response to macrophage colony-stimulating factor stimulus
